# abnormal Merkel's receptor morphology

Organism: Mus musculus
Source: Mouse Genome Informatics, Mammalian Phenotype annotations of single-gene genotypes

any structural anomaly of the modified epidermal cells located in the stratum basale and found mostly in areas where sensory perception is acute

Genes whose perturbation gives this phenotype (1):
- Ntf3 (neurotrophin 3): Ntf3<tm1Mpin>/Ntf3<tm1Mpin> PMID:8789944; Ntf3<tm1Mpin>/Ntf3<+> PMID:8789944

Identifier: MP:0000985
Parent terms: is a abnormal cutaneous/subcutaneous mechanoreceptor morphology
